Adcd drivers, FerrDb: gene and evidence
Organism: Homo sapiens

TP53INP1: TP53INP1 promotes autophagy-dependent cell death [TP53INP1 promotes ADCD; validated; PMID 22421968]
TMBIM6: In contrast, overexpression of plant BI-1 increased autophagic activity and surprisingly caused autophagy-dependent cell death [TMBIM6 promotes ADCD; validated; PMID 28537463]
TLR2: To our knowledge, this is the first demonstration that activation of TLR2, an important pattern recognition receptor involved in host defense and neurodegeneration, induces autophagic cell death in microglial cells [TLR2 promotes ADCD; validated; PMID 23073832]
SIRT6: Finally, sustained activation of SIRT6 resulted in autophagy-related cell death, a process that was markedly attenuated using either a pan caspases inhibitor (zVAD-fmk) or an autophagy inhibitor (CQ) [SIRT6 promotes ADCD; validated; PMID 30250025]
BCLAF1: Knockdown of the autophagy regulators ATG5 and ATG7 rescued myeloma cells from BCLAF1-induced death, demonstrating that BCLAF1 induces autophagic cell death [BCLAF1 promotes ADCD; validated; PMID 23541952]
NR4A1: The nuclear receptor NR4A1 is regulated by SUMO modification to induce autophagic cell death [NR4A1 promotes ADCD; validated; PMID 32210435]
RYR1: Neferine induces autophagy-dependent cell death in apoptosis-resistant cancer via RyR activation [RYR1 promotes ADCD; deduced; PMID 31882989]
SIRT3: In conclusion, MY-13 executes its anticancer functions by inducing autophagy-related cell death and apoptosis via SIRT3 activation, thereby impeding CRC cell proliferation and migration [SIRT3 inhibits Hsp90, Hsp90 inhibits AKT, AKT promotes ADCD; deduced; PMID 38579616]
SPRED2: Spred2 induces autophagy-associated tumor cell death [SPRED2 promotes ADCD; validated; PMID 27028858]
STAT3: Knockout of STAT3 Attenuates Autophagy-Dependent Cell Death [STAT3 promotes ADCD; validated; PMID 35053502]
ULK1: However, pretreatment of cells with rapalogs prevented the ULK-101-mediated inhibition of ULK1 to sustained autophagy, suggesting that rapalogs induce ADCD through the activation of ULK1 [ULK1 promotes ADCD; deduced; PMID 34598317] Sinularin induces autophagy-dependent cell death by activating ULK1 and enhancing FOXO3-ATG4A axis in prostate cancer cells [ULK1 promotes FOXO3, FOXO3 promotes ATG4A, ATG4A promotes ADCD; deduced; PMID 40335577]
CAT: Catalase and NO CATALASE ACTIVITY1 promote autophagy-dependent cell death in Arabidopsis [CAT promotes ADCD; validated; PMID 24285797]
BECN1: Pharmacologic and genetic inhibition of BECLIN1 function prevented autophagy and cell death induced by DHA in CCA cells [BECN1 promotes ADCD; deduced; PMID 30136419]
ATG5: First, biochemical and cellular characteristics of autophagy as well as cell death induced by loperamide, pimozide or STF-6224 were significantly reduced by depletion of ATG5 or ATG7 expression [ATG5 promotes ADCD; deduced; PMID 30250198] Here we report that VLX600, a novel iron chelator and oxidative phosphorylation (OXPHOS) inhibitor, induces a caspase-independent type of cell death that is partially rescued in adherent U251 ATG5/7 (autophagy related 5/7) knockout (KO) GBM cells and NCH644 ATG5/7 knockdown (KD) glioma stem-like cells (GSCs), suggesting that VLX600 induces an autophagy-dependent cell death (ADCD) in GBM [ATG5 promotes ADCD; deduced; PMID 37899749]
ATG7: First, biochemical and cellular characteristics of autophagy as well as cell death induced by loperamide, pimozide or STF-6224 were significantly reduced by depletion of ATG5 or ATG7 expression [ATG7 promotes ADCD; deduced; PMID 30250198] Here we report that VLX600, a novel iron chelator and oxidative phosphorylation (OXPHOS) inhibitor, induces a caspase-independent type of cell death that is partially rescued in adherent U251 ATG5/7 (autophagy related 5/7) knockout (KO) GBM cells and NCH644 ATG5/7 knockdown (KD) glioma stem-like cells (GSCs), suggesting that VLX600 induces an autophagy-dependent cell death (ADCD) in GBM [ATG7 promotes ADCD; deduced; PMID 37899749]
ATF4: We next examined whether the knockdown of ATF4 affected PT-induced cell death and found that ATF4 silencing markedly reduced the expression of LC3-II [ATF4 promotes ADCD; deduced; PMID 31138785]
EIF2S1: Enhanced phosphorylation of eIF2α increased PT-induced cell death in an autophagy-dependent manner [EIF2S1 promotes ADCD; deduced; PMID 31138785]
PRKN: Parkin Knockout Prevents ADCD in HCN Cells Following Insulin Withdrawal [PRKN promotes ADCD; validated; PMID 30853892]
DEPTOR: DEPTOR conferred GH3 and MMQ cells sensitivity to cabergoline by enhancing autophagy-dependent cell death [DEPTOR promotes ADCD; validated; PMID 31176743]
BECN2: Subsequently, in vitro investigations showed that overexpressing Beclin 2 increased Ubiquilin 1, promoted autophagy-dependent cell death, and inhibited proliferation and metastasis in MDA-MB-231 cells [BECN2 promotes ADCD; validated; PMID 39735677]
